Gene list: classification
Species: Homo sapiens
Database: Harmonizome dataset GeneRIF Biological Term Annotations
Set type: biological term
Association: gene-biological term associations from literature-supported statements describing functions of genes
Measurement: association by literature curation

Genes (171):
KLK3, SMAD4, PTGS2, BSG, ACADM, MIR146B, CXCR3, CDKN2A, EPOR, FRZB, DSG2, SLC15A1, CTNNB1, STAT3, TRPC4AP, NAT1, FABP3, ESR1, AFP, CDKN1B, CYP3A4, CDKN1C, YBX1, KRAS, TGFBI,
AKT1, TNF, COL6A1, CDH1, FOXL2, CD34, HNF4A, AR, KRT16, EPCAM, CXCL12, MN1, CDX2, GNAQ, PROX1, GNL3, HRAS, MYCN, CEBPA, RHOA, EGFR, P2RY14, EPHB4, PRNP, KIF2C,
MIR130A, CRP, KAT5, MYC, PROM1, S100A11, KRT19, BRCA1, BMI1, GCSAM, VEGFA, PDGFRA, TRIM37, IGF2, IDO1, UMOD, APP, AHR, IL1B, KIT, RELA, ABCB11, FGFR3, PTTG1, ETV6,
GALNT5, TGFBR2, VWF, TCIRG1, CR1, TGFA, BRAF, BDNF, PDX1, FLOT1, KRT5, NRAS, GNA11, SMAD2, KRT6B, PAX6, RBP1, ADAM15, TNFSF11, IGFBP3, NPAS2, MUC1, CYP2D6, BRCA2, S100B,
FBXW7, FASLG, MUC4, SIGMAR1, MIR155, BAG1, NOTCH1, CYP21A2, BCL2, MMP9, REG4, TNNI3, TNFRSF11B, CGB3, PGR, PTX3, CLCN7, ANG, CD44, RUNX1, MUC16, APOA1, EIF1AX, CYP11B2, VEGFC,
CFTR, PTEN, TET2, FGF2, HLA-DRB1, AGT, APOH, MIR221, INS, CFH, CX3CR1, CYP11B1, SF3B1, BAG4, TYMS, MMP3, CXCL8, NPPB, GYPA, CCKBR, SPP1, DAB2, TP53, MUC2, PADI2,
GZMK, DNMT3A, SMAD7, CRB1, MPP3, PLA2G2A, KPNA1, NR1I2, AMH, JAK2, LTF, KRT6A, SLC30A8, GPER1, PCM1, ERBB2, SMAD3, CCR1, IFITM1, ASS1, ESR2
